Organism: Bos taurus
Source: Gene Ontology annotations
Aspect: molecular function
Evidence codes: IBA biological aspect of ancestor; IEA electronic annotation

Genes annotated directly (4):
- ERC2 (ELKS/RAB6-interacting/CAST family member 2): enables, IBA
- RIMS1 (regulating synaptic membrane exocytosis 1): enables, IBA
- BSN (bassoon presynaptic cytomatrix protein): enables, IEA
- PCLO (piccolo presynaptic cytomatrix protein): enables, IBA

GO term: structural constituent of presynaptic active zone
The action of a molecule that contributes to the structural integrity of a presynaptic active zone.
Identifier: GO:0098882
Synonyms: structural constituent of active zone
Parent terms: is a structural constituent of synapse
